Organism: Mus musculus
Source: Gene Ontology annotations
Aspect: cellular component
Evidence codes: IEA electronic annotation; ISO sequence orthology; ISS sequence or structural similarity

Genes annotated directly (2):
- Has3 (hyaluronan synthase 3): located in, IEA; ISO
- Hyal1 (hyaluronoglucosaminidase 1): located in, ISS; IEA; ISO

GO term: hyaluranon cable
A cable structure, surrounding some cell types (e.g. proximal or bronchial tubular epithelial cells), and composed of hyaluranon (HA), a ubiquitous connective tissue glycosaminoglycan.
Identifier: GO:0036117
Synonyms: HA cable
Parent terms: is a cellular anatomical structure; part of extracellular region
